Organism: Homo sapiens
Source: Enrichr library Orphanet Augmented 2021
Set type: genes associated with a disease
Resource: http://www.orphadata.org/

Genes (101):
- TRAF3IP3 (TRAF3 interacting protein 3)
- DPEP2 (dipeptidase 2)
- PILRA (paired immunoglobin like type 2 receptor alpha)
- AC018755
- TYROBP (transmembrane immune signaling adaptor TYROBP)
- FPR2 (formyl peptide receptor 2)
- FPR1 (formyl peptide receptor 1)
- ARHGAP30 (Rho GTPase activating protein 30)
- SASH3 (SAM and SH3 domain containing 3)
- LILRB3 (leukocyte immunoglobulin like receptor B3)
- SLC11A1 (solute carrier family 11 member 1)
- ARHGAP9 (Rho GTPase activating protein 9)
- LILRA2 (leukocyte immunoglobulin like receptor A2)
- CD300LF (CD300 molecule like family member f)
- HCK (HCK proto-oncogene, Src family tyrosine kinase)
- BIN2 (bridging integrator 2)
- S1PR4 (sphingosine-1-phosphate receptor 4)
- CXCR2P1 (C-X-C motif chemokine receptor 2 pseudogene 1)
- AC079325
- PARVG (parvin gamma)
- ADGRE1 (adhesion G protein-coupled receptor E1)
- LILRA3 (leukocyte immunoglobulin like receptor A3)
- SIGLEC14 (sialic acid binding Ig like lectin 14)
- SPI1 (Spi-1 proto-oncogene)
- C19orf38 (chromosome 19 open reading frame 38)
- LILRA5 (leukocyte immunoglobulin like receptor A5)
- APOBR (apolipoprotein B receptor)
- RASGRP4 (RAS guanyl releasing protein 4)
- CLEC4D (C-type lectin domain family 4 member D)
- ADGRE3 (adhesion G protein-coupled receptor E3)
- SIGLEC10 (sialic acid binding Ig like lectin 10)
- SIGLEC5 (sialic acid binding Ig like lectin 5)
- PSTPIP1 (proline-serine-threonine phosphatase interacting protein 1)
- SIRPD (signal regulatory protein delta)
- FCER1G (Fc epsilon receptor Ig)
- TSPAN32 (tetraspanin 32)
- CFP (complement factor properdin)
- CD244 (CD244 molecule)
- C1orf162 (chromosome 1 open reading frame 162)
- PADI4 (peptidyl arginine deiminase 4)
- C5AR1 (complement C5a receptor 1)
- SNX20 (sorting nexin 20)
- MYO1F (myosin IF)
- CLEC4A (C-type lectin domain family 4 member A)
- S100A12 (S100 calcium binding protein A12)
- NCF1 (neutrophil cytosolic factor 1)
- C16orf54 (chromosome 16 open reading frame 54)
- MYO1G (myosin IG)
- APOBEC3A (apolipoprotein B mRNA editing enzyme catalytic subunit 3A)
- C11orf21 (chromosome 11 open reading frame 21)
- LAT2 (linker for activation of T cells family member 2)
- GMFG (glia maturation factor gamma)
- NKG7 (natural killer cell granule protein 7)
- LILRB2 (leukocyte immunoglobulin like receptor B2)
- NFAM1 (NFAT activating protein with ITAM motif 1)
- TLR8 (toll like receptor 8)
- MNDA (myeloid cell nuclear differentiation antigen)
- CYTH4 (cytohesin 4)
- VNN2 (vanin 2)
- DOK2 (docking protein 2)
- SIGLEC9 (sialic acid binding Ig like lectin 9)
- FGR (FGR proto-oncogene, Src family tyrosine kinase)
- MCEMP1 (mast cell expressed membrane protein 1)
- CD300C (CD300c molecule)
- NCF4 (neutrophil cytosolic factor 4)
- CD37 (CD37 molecule)
- LILRB1 (leukocyte immunoglobulin like receptor B1)
- CEACAM4 (CEA cell adhesion molecule 4)
- CST7 (cystatin F)
- GAPT (GRB2 binding adaptor protein, transmembrane)
- RETN (resistin)
- TIPE2 (TNF alpha induced protein 8 like 2)
- NCF1B (neutrophil cytosolic factor 1B (pseudogene))
- CLEC12A (C-type lectin domain family 12 member A)
- LRRC25 (leucine rich repeat containing 25)
- SIRPB1 (signal regulatory protein beta 1)
- CD300E (CD300e molecule)
- FCN1 (ficolin 1)
- TAGAP (T cell activation RhoGTPase activating protein)
- AOAH (acyloxyacyl hydrolase)
- JAML (junction adhesion molecule like)
- WAS (WASP actin nucleation promoting factor)
- FUT7 (fucosyltransferase 7)
- NLRP12 (NLR family pyrin domain containing 12)
- TASL (TLR adaptor interacting with endolysosomal SLC15A4)
- ITGAX (integrin subunit alpha X)
- RGS18 (regulator of G protein signaling 18)
- LILRA6 (leukocyte immunoglobulin like receptor A6)
- NCF1C (neutrophil cytosolic factor 1C (pseudogene))
- CR1 (complement C3b/C4b receptor 1 (Knops blood group))
- PRAM1 (PML-RARA regulated adaptor molecule 1)
- MEFV (MEFV innate immunity regulator, pyrin)
- HK3 (hexokinase 3)
- CSF3R (colony stimulating factor 3 receptor)
- CEACAM3 (CEA cell adhesion molecule 3)
- LILRA1 (leukocyte immunoglobulin like receptor A1)
- CD300A (CD300a molecule)
- IGSF6 (immunoglobulin superfamily member 6)
- CD300LB (CD300 molecule like family member b)
- SIGLEC7 (sialic acid binding Ig like lectin 7)
- LST1 (leukocyte specific transcript 1)

Gene set: Properdin deficiency ORPHA:2966
